# mast cell granule

Organism: Sus scrofa
Source: Gene Ontology annotations
Aspect: cellular component
Evidence codes: IBA biological aspect of ancestor; IEA electronic annotation

Coarse, bluish-black staining cytoplasmic granules, bounded by a plasma membrane and found in mast cells and basophils. Contents include histamine, heparin, chondroitin sulfates, chymase and tryptase.

Genes annotated directly (2):
- CLNK (cytokine dependent hematopoietic cell linker): located in, IEA
- SRGN (serglycin): is active in, IBA

Identifier: GO:0042629
Parent terms: is a lysosome
